excretory canal
Caenorhabditis elegans, WormEnrichr library Anatomy GeneRIF

Set type: genes linked to the term through PubMed papers that mention both

Genes (17):
- exc-5 (DH domain-containing protein)
- hmit-1.2 (Proton myo-inositol cotransporter hmit-1.2)
- exc-7 (RRM domain-containing protein)
- ral-1 (small monomeric GTPase)
- erm-1 (Moesin/ezrin/radixin homolog 1)
- nck-1 (NCK (Non-Catalytic region of tyrosine Kinase) adaptor protein family)
- let-60 (Ras protein let-60)
- hmit-1.1 (Proton myo-inositol cotransporter hmit-1.1)
- abi-1 (SH3 domain-containing protein)
- daf-7 (Dauer larva development regulatory growth factor daf-7)
- pigv-1 (GPI mannosyltransferase pigv-1)
- nhr-31 (Nuclear hormone receptor family member nhr-31)
- ccm-3 (Programmed cell death protein 10 homolog)
- aqp-8 (Aquaporin-9)
- unc-73 (CRAL-TRIO domain-containing protein;DH domain-containing protein;Rho guanine nucleotide exchange factor 26;Triple functional domain protein)
- exc-9 (Cysteine-rich protein 1)
- gtl-2 (LSDAT_euk domain-containing protein)
